# 2-amino-3-carboxymuconate semialdehyde degradation to glutaryl-CoA

Organism: Homo sapiens
Source: HumanCyc, ConsensusPathDB

Genes (2):
ACMSD, DHTKD1
